Disease: stomatitis
Species: Danio rerio
Database: Alliance of Genome Resources disease annotations
Description: A mouth disease that is characterized by inflammation of the mouth and lips.
Identifier: DOID:9637
Synonyms: Oral Mucositides; Oral Mucositis; Oromucositides; Oromucositis; Stomatitides
Parent terms: is a mouth disease; is a lip disease
Child terms with annotated genes: Stevens-Johnson syndrome (19); aphthous stomatitis (13)
Evidence codes: IEA electronic annotation

Associated genes (2):
- cat (catalase): marker via orthology, IEA based on Cat (Rno)
- cyb5a (cytochrome b5 type A (microsomal)): marker via orthology, IEA based on CYB5A (Hsa)

Further genes annotated to more specific terms (24):
- clu (clusterin)
- gstm.1 (glutathione S-transferase mu, tandem duplicate 1)
- gstm.2 (glutathione S-transferase mu tandem duplicate 2)
- hspd1 (heat shock protein family D (Hsp60) member 1)
- il10 (interleukin 10)
- mhc1uba (major histocompatibility complex class I UBA)
- mhc1uma (major histocompatibility complex class I UMA)
- mhc1zba (major histocompatibility complex class I ZBA)
- mhc1zca (major histocompatibility complex class I ZCA)
- mhc1zda (major histocompatibility complex class I ZDA)
- mhc1zea (major histocompatibility complex class I ZEA)
- mhc1zfa (major histocompatibility complex class I ZFA)
- mhc1zja (major histocompatibility complex class I ZJA)
- mhc2d8.45b1 (major histocompatibility complex class II d8.45b1)
- mhc2dab (major histocompatibility complex class II DAB gene)
- mhc2dbb (major histocompatibility complex class II DBB gene)
- mhc2dcb (major histocompatibility complex class II DCB gene)
- mhc2dgb (major histocompatibility complex class II DGB gene)
- mthfr (methylenetetrahydrofolate reductase (NAD(P)H))
- nfkbiz (nuclear factor of kappa light polypeptide gene enhancer in B-cells inhibitor, zeta)
- tgfb1a (transforming growth factor, beta 1a)
- tgfb1b (transforming growth factor, beta 1b)
- tnfa (tumor necrosis factor a (TNF superfamily, member 2))
- tnfb (tumor necrosis factor b (TNF superfamily, member 2))
